Organism: Danio rerio
Source: Alliance of Genome Resources disease annotations
Evidence codes: IEA electronic annotation

Associated genes (1):
- ocrl (OCRL inositol polyphosphate-5-phosphatase): implicated via orthology, IEA based on OCRL (Hsa)

Disease: Dent disease 2
A Dent disease that is characterized by low molecular weight proteinuria and other features of Fanconi syndrome but typically do not include proximal renal tubular acidosis and that has material basis in mutation in the OCRL gene on chromosome Xq26.
Identifier: DOID:0081454
Synonyms: DENT2; dent disease type 2
Parent terms: is a Dent disease
